Uhrf2 (ubiquitin-like, containing PHD and RING finger domains 2)
Mus musculus, TransmiR v3, ChIP-seq

Level 1: binding at a predicted promoter (1):
mmu-mir-101c
